# GOMF_PROTEIN_CARRIER_ACTIVITY

Organism: Mus musculus
Source: MSigDB 2026.2.Mm, GO molecular function

protein carrier activity

Members (90):
Clu, Bag6, Lbr, Anp32e, Ipo9, Emc4, Nasp, Mmgt1, Pex1, Prdm12, Emc8, Atp13a1, Emc10, Asf1a, Pfdn1, Dnajb11, Hirip3, Timm10, Stx1b, Pfdn6, Emc9, Gpihbp1, Emc2, Boc, Ift27,
Afg3l2, Nup153, Emc3, Aip, Vbp1, Nup98, Timm22, Oxt, Nolc1, Cdon, Wdr35, Emc6, Pfdn2, Mmgt2, Kpnb1, Pex6, Ttc1, Get3, Emc7, Pfdn4, Mtch2, Aplf, Chaf1a, Wfs1, Cttn,
Timm9, Daxx, Ift140, Gas1, Smarcad1, Bsg, Stx1a, Ptma, Afg3l1, Pex5, Wrap53, Gpr45, Cntfr, Spty2d1, Ift122, Asf1b, Dusp16, Nap1l1, Cox18, Pdcd2, Hira, Atad1, Crlf1, Nup214, Get4,
Gm49336, Scube2, Pex19, Vps72, Emc1, Supt16, Ankrd13c, Syp, Jdp2, Wdr19, Avp, Mtch1, Pfdn5, Oxa1l, Myd88

Exact source: GO:0140597
